Set: hsa-miR-4782-3p
Species: Homo sapiens
Database: Harmonizome dataset TargetScan Predicted Conserved microRNA Targets
Link: http://www.targetscan.org/cgi-bin/targetscan/vert_70/targetscan.cgi?mirg=hsa-miR-4782-3p
Set type: microRNA
Association: target gene-microRNA associations predicted using conserved miRNA seed sequences
Measurement: association by computational motif search

Genes (389):
MIER3, KCNA4, SDK1, ZBTB18, DIAPH3, TSC22D2, DOK6, ADCYAP1, MAP7D3, CCDC28A, ANAPC16, FOXJ3, STRBP, AHR, ABCB10, ELOVL7, GXYLT1, PRKCI, ASH1L, TBXT, TRHDE, FZD5, BICRAL, GBP5, CRLF3,
LEF1, RIMS1, CGNL1, SLK, MFNG, CD164, KIAA1549, UBR1, ISL1, CD2AP, ELMOD2, PLXNC1, PDGFRA, TMEM98, SKIDA1, CEP43, CAPS, DAZAP1, ZC3H6, SLC41A1, GOLM1, EGR3, STK38L, TMX4, TENM2,
PHACTR2, MRTFA, ARIH1, S100PBP, ABHD13, RECK, RNF207, PRKAA2, PURG, PARD3, SOX14, CC2D1A, PIGR, MECOM, SEMA4G, TPCN1, GBA2, RTL9, NR2C2, OTX2, EPPIN, RORB, SYT5, MEGF8, FOXK2,
INPP5J, SIX3, CACNB3, PI4KA, TGFBR2, EYA2, PKNOX1, MCF2L2, SH3D19, SNRK, KCNH8, SMC4, ADD2, LAPTM4A, SP4, EYA1, MMS19, ZNF697, PUS10, FAM120C, RBM24, ANKRD44, NDRG4, CNRIP1, HES5,
KCNJ2, ZNF398, SLC30A4, ARHGAP26, SLC31A1, FURIN, FBXO30, THSD7B, HOXD13, NTNG1, FAM91A1, SLC39A10, PRNP, NCOA1, THRB, ABHD8, DDAH1, UPF3B, RASSF3, OCRL, ZNF609, PCDH17, TSPAN2, PARM1, AFAP1L2,
ARL4C, NUDT10, SLC16A6, SLC35F5, RNF6, CACUL1, FBXL17, FZD4, ETV5, UBE2N, AKAP12, ADRA2C, AKAP10, CDH3, SETD7, PPARGC1A, APPL2, UBASH3B, TCAF1, SOX6, RBPMS, MEF2D, UBE3A, OTUD3, ZNRF2,
GSK3B, RBM25, EFNB2, FBXO3, AGPAT3, DMXL1, KCTD20, LGALSL, INSIG1, ILDR2, TNRC18, CCNA2, ADGRL1, NSD2, RAB35, CACNA1E, KBTBD8, UBE2Z, FBXW7, ARK2C, PHACTR4, SORCS1, CYP19A1, RYBP, DNAJC6,
RMND1, ZNF800, LRP6, APC2, AHSA2P, FAM20B, KLF3, ENPP6, SYNGAP1, CLASP1, MAPK1IP1L, SFMBT2, ELK1, NDN, PGCKA1, CHMP7, CELF2, NHLH1, PGGT1B, KLF16, ANXA7, LCLAT1, CHD7, TANC2, FAM199X,
SOX5, DCBLD2, GPR26, ORC4, POU2F1, TMOD2, ARMC8, NOL4, ZC3H4, XPR1, FBXO41, SCARB2, MINDY2, GATA2, SHC1, MFAP3L, TOB2, AFF4, BCORL1, KMT2D, WWP2, OS9, SLAIN2, PIP5K1C, FGF7,
RBMS1, ZDHHC2, HSPE1-MOB4, MOB4, SATB1, CBFA2T3, PPP2R5C, EFNA2, RPRD2, FBXW2, PPM1A, CHD5, SYNE2, ARID3B, LPP, CLYBL, MKNK2, WEE1, DPH6, ZBTB44, CDH6, INO80D, RHOQ, LMO3, FCHSD2,
CADM2, HMGA2, SREK1, HAS3, ZNF827, NFIB, RAPH1, OTP, CENPP, RASSF8, LAMTOR3, PTPRU, PHF19, TNPO3, PPIL1, NAV1, SCN5A, LIN7C, EYA3, PPP2R2C, GFPT1, PLEKHA8, ATP6V1C1, TTBK1, CUX1,
SALL4, CSRNP3, ROBO1, PNRC1, PEDS1-UBE2V1, UBE2V1, RALGAPB, CECR2, FGF9, ITGA2, GSE1, BCL11A, AKAP13, ATG14, LARP4B, C1orf21, SOBP, ZNF704, HOXA1, LAPTM5, XIAP, ZDHHC3, LSAMP, CDK13, ERGIC1,
ANKH, NUMB, ERG, GLCE, PPP1R14B, FADS2, STXBP5L, CORO1C, ESR1, NPAS3, ACOX1, NPAS2, TMEM135, FLRT3, TCF12, ENAH, ZNRF1, RBMS3, GPR61, USP14, SMPD3, SMAD4, DCAF10, TACC1, RAPGEF5,
SPTBN1, TAB3, AKAP6, RORA, LPGAT1, CEP85L, ANKRD52, CAMK2G, DCP2, PODXL, RXRA, TLK1, RAD23B, FRMD4A, PRDM16, SEM1, TMTC3, ZEB2, HEPACAM, PPARA, ZNF148, PALM2AKAP2, ARHGEF9, KCNQ3, PDE4D,
HYCC2, PKDCC, SYNCRIP, PAX2, GTPBP1, CLIP2, SGMS2, DNAL1, PCDH7, SCAI, KIF1B, ARHGEF12, BEND3, NEUROD2, REPS2, TBC1D15, ABHD2, PITPNM2, RAPGEF1, REST, UBE2H, CERK, CBX2, ZCCHC14, MAPT,
PI4K2A, NFIA, DLG2, CCSAP, MTMR3, NR5A2, SLC36A1, MAP3K13, CPEB3, BTBD7, GRIK3, CPEB2, NOL4L, ZCCHC24
